Streptomyces viridochromogenes DSM 40736: curated Gene Ontology annotations
Source: UniProt-GOA
Evidence codes: EXP inferred from experiment; IDA direct assay; IPI physical interaction; ISS sequence or structural similarity

aconitate hydratase activity (molecular function, GO:0003994)
- acnA (Aconitate hydratase A): enables, EXP PMID:23116164

ferrous iron binding (molecular function, GO:0008198)
- hepD (2-hydroxyethylphosphonate dioxygenase): enables, IDA PMID:19516340; enables, IDA PMID:21711001

identical protein binding (molecular function, GO:0042802)
- hepD: enables, IPI with UniProtKB:Q5IW40 PMID:19516340

oxidoreductase activity, acting on single donors with incorporation of molecular oxygen, incorporation of two atoms of oxygen (molecular function, GO:0016702)
- hepD: enables, IDA PMID:19516340; enables, IDA PMID:21711001

phosphinothricin N-acetyltransferase activity (molecular function, GO:0102971)
- pat (Phosphinothricin N-acetyltransferase): enables, EXP PMID:3290054

phosphonopyruvate decarboxylase activity (molecular function, GO:0033980)
- ppd (Phosphonopyruvate decarboxylase): enables, ISS

protein homodimerization activity (molecular function, GO:0042803)
- hepD: enables, IDA PMID:21711001

L-phosphinothricin biosynthetic process (biological process, GO:1901766)
- hepD: involved in, IDA PMID:19516340

organic phosphonate biosynthetic process (biological process, GO:0032923)
- hepD: involved in, IDA PMID:19516340
